Phenotype: small molecule transport: absent (quinacrine)
Species: Saccharomyces cerevisiae S288C
Database: Saccharomyces Genome Database phenotype annotations
Parent terms: is a small molecule transport: absent

Genes whose perturbation gives this phenotype (1):
- VMA10 (H(+)-transporting V1 sector ATPase subunit G): null, classical genetics, unable to accumulate quinacrine in the vacuole PMID:7775427
